Organism: Homo sapiens
Source: Human Phenotype Ontology gene annotations

Genes with this phenotype in their diseases (6):
- SLC37A4 (solute carrier family 37 member 4): glycogen storage disease Ib (OMIM:232220)
- GPIHBP1 (glycosylphosphatidylinositol anchored high density lipoprotein binding protein 1): hyperlipoproteinemia, type 1D (OMIM:615947, 1/1)
- APOC2 (apolipoprotein C2): familial apolipoprotein C-II deficiency (OMIM:207750, 1/2)
- LPL (lipoprotein lipase): familial lipoprotein lipase deficiency (OMIM:238600)
- APOE (apolipoprotein E): Dysbetalipoproteinemia (ORPHA:412, frequent)
- G6PC1 (glucose-6-phosphatase catalytic subunit 1): glycogen storage disease due to glucose-6-phosphatase deficiency type IA (OMIM:232200)

Phenotype: Lipemia retinalis
A creamy appearance of the retinal blood vessels that occurs when the concentration of lipids in the blood is extremely increased, with pale pink to milky white retinal vessels and altered pale reflexes from choroidal vasculature.
Identifier: HP:0000660
Parent terms: is a Abnormal retinal vascular morphology; is a Abnormal optical coherence tomography
